# fibroblast growth factor receptor signaling pathway (GO:0008543)

Organism: Danio rerio
Source: FishEnrichr library GO Biological Process GeneRIF Predicted zscore
Set type: genes predicted for the term from their co-expression with genes already linked to it

Genes (95):
- foxa2 (forkhead box A2)
- smarcc1a (SWI/SNF related BAF chromatin remodeling complex subunit C1a)
- akt2 (AKT serine/threonine kinase 2)
- neurog1 (neurogenin 1)
- pcna (proliferating cell nuclear antigen)
- vangl2 (VANGL planar cell polarity protein 2)
- frem1b (Fras1 related extracellular matrix 1b)
- nucleolin (nucleolin multifunctional protein)
- dlc (deltaC)
- jam3b (junctional adhesion molecule 3b)
- ephb4b (eph receptor B4b)
- notch3 (notch receptor 3)
- ewsr1a (EWS RNA binding protein 1a)
- pes1 (pescadillo ribosomal biogenesis factor 1)
- csad (cysteine sulfinic acid decarboxylase)
- sfrp1a (secreted frizzled-related protein 1a)
- wls (Wnt ligand secretion mediator)
- gpc4 (glypican 4)
- epha4a (eph receptor A4a)
- cemip2 (cell migration inducing hyaluronidase 2)
- efnb2b (ephrin B2b)
- dla (deltaA)
- cdon (cell adhesion associated, oncogene regulated)
- smo (smoothened, frizzled class receptor)
- fbl (fibrillarin rRNA 2'-O-methyltransferase)
- etv4 (ETS variant transcription factor 4)
- ephb4a (eph receptor B4a)
- lamb1a (laminin subunit beta 1a)
- smarca4a (SWI/SNF related BAF chromatin remodeling complex subunit ATPase 4a)
- panx1a (pannexin 1a)
- fgfr1a (fibroblast growth factor receptor 1a)
- amotl2a (angiomotin like 2a)
- cdkn1ca (cyclin dependent kinase inhibitor 1Ca)
- rarab (retinoic acid receptor, alpha b)
- foxa3 (forkhead box A3)
- fbn3 (fibrillin 3)
- alcamb (activated leukocyte cell adhesion molecule b)
- tp53bp2a (tumor protein p53 binding protein, 2a)
- cers2b (ceramide synthase 2b)
- wee1 (WEE1 G2 checkpoint kinase)
- pcdh18b (protocadherin 18b)
- ism1 (isthmin 1)
- igf2bp1 (insulin like growth factor 2 mRNA binding protein 1)
- arf1 (ARF GTPase 1)
- elavl1a (ELAV like RNA binding protein 1a)
- gspt1l (G1 to S phase transition 1, like)
- sae1 (SUMO1 activating enzyme subunit 1)
- ybx1 (Y box binding protein 1)
- dvl2 (dishevelled segment polarity protein 2)
- hoxd4a (homeobox D4a)
- fgf3 (fibroblast growth factor 3)
- slc16a1b (solute carrier family 16 member 1b)
- plxnb2a.1 (plexin b2a, tandem duplicate 1)
- col2a1b (collagen, type II, alpha 1b)
- sec31a (SEC31 homolog A, COPII coat complex component)
- nolc1 (nucleolar and coiled-body phosphoprotein 1)
- col18a1a (collagen type XVIII alpha 1 chain a)
- her1 (hairy-related 1)
- hoxb1a (homeobox B1a)
- meis3 (myeloid ecotropic viral integration site 3)
- yap1 (Yes1 associated transcriptional regulator)
- myf5 (myogenic factor 5)
- snai1a (snail family zinc finger 1a)
- inppl1a (inositol polyphosphate phosphatase like 1a)
- krt8 (keratin 8)
- cdx4 (caudal type homeobox 4)
- fzd7a (frizzled class receptor 7a)
- nog1 (noggin 1)
- ryk (receptor like tyrosine kinase)
- her8a (hairy-related 8a)
- selenoh (selenoprotein H)
- plod1a (procollagen-lysine, 2-oxoglutarate 5-dioxygenase 1a)
- gli2b (GLI family zinc finger 2b)
- cxadr (CXADR cell adhesion molecule)
- ror2 (receptor tyrosine kinase-like orphan receptor 2)
- gli2a (GLI family zinc finger 2a)
- ssrp1a (structure specific recognition protein 1a)
- carm1 (coactivator associated arginine methyltransferase 1)
- id1 (inhibitor of DNA binding 1, HLH protein)
- boc (BOC cell adhesion associated, oncogene regulated)
- dld (deltaD)
- wnt5b (wingless-type MMTV integration site family, member 5b)
- mthfd1b (methylenetetrahydrofolate dehydrogenase (NADP+ dependent) 1b)
- ajuba (ajuba LIM protein)
- cdh2 (cadherin 2, type 1, N-cadherin (neuronal))
- gata6 (GATA binding protein 6)
- greb1 (growth regulating estrogen receptor binding 1)
- prim1 (DNA primase subunit 1)
- meox1 (mesenchyme homeobox 1)
- cad (carbamoyl-phosphate synthetase 2, aspartate transcarbamylase, and dihydroorotase)
- lama1 (laminin subunit alpha 1)
- hdac1 (histone deacetylase 1)
- utp25 (UTP25 small subunit processor component)
- foxc1a (forkhead box C1a)
- prpf8 (pre-mRNA processing factor 8)
